Nil-Deshwar neurodevelopmental syndrome
Mus musculus, Alliance of Genome Resources disease annotations

A syndrome characterized by a range of congenital anomalies and central nervous system dysfunction, including global developmental delay, feeding difficulties, hypotonia, and impaired intellectual development that has material basis in heterozygous mutation in the DOT1L gene on chromosome 19p13.

Identifier: DOID:0070652
Parent terms: is a autosomal dominant disease; is a syndrome; is a Neurodevelopmental Disorders
Evidence codes: IEA electronic annotation

Associated genes (1):
- Dot1l (DOT1 like histone lysine methyltransferase): implicated via orthology, IEA based on DOT1L (Hsa)
